Morphine Action Pathway
Mus musculus, PathWhiz, Enrichment Map gene sets

Identifier: PW000412
Note: members projected from human orthologs

Genes (39):
Adra1a, Atp1a1, Atp1a2, Atp1a3, Atp1b1, Atp1b2, Atp1b3, Cacna1a, Cacna2d2, Cacnb1, Chrna4, Chrnb2, Dnajb11, Drd1, Erp29, Grin1, Grin2a, Hspa5, Htr1a, Hyou1, Kcnd2, Oprm1, Pcsk2, Pdia2, Pdia4,
Pdia6, Pomc, Ppib, Scn10a, Scn1b, Sdf2l1, Slc6a2, Slc6a3, Slc6a4, Ugt1a1, Ugt1a2, Ugt1a9, Ugt2b1, Ugt2b36
